# N-Acetyl-L-cysteine

Organism: Homo sapiens
Source: DSigDB
Evidence: text mining of abstracts

Genes named with it (190):
- HSPA4 (heat shock protein family A (Hsp70) member 4): PMID 20386572, 20176105, 22019925, 20160000, 24270669, 24263157
- NOX4: PMID 20506541, 21722651, 23316315, 24224404, 19925862, 23751520
- OPTN: PMID 22459196, 22459196, 22936379, 22936379, 24412461, 21920952
- IL27: PMID 23993974, 23351387, 23782487, 24172846, 23375450, 22798682
- CASP1: PMID 23011098, 24836981, 23509366, 22111911, 22986467, 20044024
- MAPK8IP2: PMID 22749809, 20209491, 21985290, 23454527, 22583868, 22583868
- PHETA1 (PH domain containing endocytic trafficking adaptor 1): PMID 24829665, 20970410, 22917661, 24140606, 22576000, 22532565
- BCL2L1: PMID 23080342, 22923154, 22245127, 22245127, 23499690, 23735887
- IL4 (interleukin 4): PMID 22114506, 20613681, 22773008, 23313471, 24073824, 21092162
- CASP8 (caspase 8): PMID 23332223, 21254278, 22923154, 21928090, 20653475, 21519916
- LDHA: PMID 23278213, 23278213, 24463055, 21558131, 22237593, 20036383
- CDKN2A: PMID 20399802, 22052190, 23124852, 21040901, 22922739, 22555846
- DNMT1 (DNA methyltransferase 1): PMID 22939515, 23441133, 23441133, 22784989, 22274925, 22274925
- RYR1: PMID 22418739, 22418739, 24653672, 22286146, 24693334, 24693334
- PARP2: PMID 21624350, 20981856, 20016144, 22781119, 22507983, 24402682
- PDXP (pyridoxal phosphatase): PMID 20383874, 20466200, 21166495, 23240788, 22231406, 22684688
- NELFCD: PMID 22701598, 21237301, 21816192, 22798682, 20489149, 21143599
- ACE: PMID 20581787, 19282043, 21211411, 23239696, 24027097, 20486275
- F9: PMID 21496136, 23458723, 23817939, 22733602, 23576637, 22223899
- REEP5 (receptor accessory protein 5): PMID 23200645, 20951298, 24116290, 20204677, 21806496, 21699019
- MTR: PMID 21888767, 23525570, 22517883, 22508082, 22507752, 23472882
- TNFRSF10B: PMID 20356045, 22400995, 22400995, 21642840, 21642840, 23187459
- PLAU: PMID 20204677, 22139847, 24121479, 20804741, 23954561, 20875427
- HMOX1 (heme oxygenase 1): PMID 20471992, 20471992, 24583029, 24583029, 21328623, 21328623
- PRDX2: PMID 22342106, 21860597, 19755143, 21751261, 24307284, 22209849
- ATP8A2: PMID 21627983, 22076161, 23593476, 20865757, 21971348, 20151456
- NFKB2: PMID 23206959, 23065916, 20637781, 21516132, 22134636, 23896517
- NPHS1: PMID 23826003, 20838280, 22903390, 22004352, 22244740, 21173236
- IL2: PMID 22114506, 22385249, 21325641, 22910795, 24005553, 23134680
- VCAM1: PMID 23227165, 22985912, 23181590, 23181590, 20562516, 20562516
- DHFR: PMID 20142804, 22989604, 24355171, 23816832, 25090113, 20943856
- REXO1L1P: PMID 23727952, 23731375, 24095861, 23409922, 24613870, 20384467
- EGFR: PMID 19751964, 22325070, 21751261, 20570722, 22781707, 23850346
- EPHB2: PMID 22996809, 24116290, 22442667, 21317023, 24586814, 24682485
- CASP9: PMID 23299316, 22692000, 21854604, 21254278, 20848084, 20171161
- TCOF1: PMID 22357770, 21241452, 20399802, 22949403, 20363232, 20363232
- CASP4: PMID 22105918, 20653475, 20439934, 21266191, 22519436, 22784044
- ISYNA1: PMID 20408853, 24367486, 24367486, 24674838, 21516132, 22289847
- HSPA5: PMID 19722195, 22281495, 24556569, 23954561, 24013954, 21145380
- EGF: PMID 20868226, 21087961, 22944050, 23554696, 21071431, 21071431
- CASP3: PMID 21242791, 20032046, 24167127, 21695163, 21721350, 21259059
- CD86: PMID 21337541, 22306110, 24008628, 23242830, 20417223, 20457211
- RNASEH2A: PMID 21799126, 22065336, 21640077, 21640077, 21640077, 21642840
- GSTK1: PMID 21254278, 21681839, 21751261, 20550428, 21426905, 23587908
- TLR4: PMID 24901993, 23630952, 24968347, 23776177, 22532030, 23583403
- CCNB1: PMID 24296129, 24752227, 21733335, 22552812, 20444961, 19937855
- FASLG: PMID 24682485, 24008628, 23509366, 21916504, 19927299, 22742653
- GINS1: PMID 20728534, 24332653, 24332653, 23816832, 23770845, 24964211
- EDN1: PMID 21598168, 20138622, 20138622, 21320508, 21320508, 24976907
- IFNG: PMID 23537042, 20504369, 20504369, 23409786, 19538479, 20483782
- MYC (MYC proto-oncogene, bHLH transcription factor): PMID 20815767, 21729331, 21433060, 22776360, 20133848, 24024144
- CBL: PMID 21617875, 23867003, 24680891, 22511637, 22560326, 24378438
- HDAC2: PMID 22871220, 22871220, 22784989, 22784989, 22274925, 23618814
- CHEK1: PMID 23396447, 24913980, 24505404, 24412704, 24831807, 24607408
- TNF: PMID 21778551, 22057902, 22359478, 24373863, 23351387, 24048773
- SETD2: PMID 24002459, 23792775, 22995899, 23840457, 21358671, 22429763
- ACP1: PMID 22854047, 21705615, 23758132, 20117097, 22161819, 23718729
- SLC25A20: PMID 22230264, 21486840, 20970637, 23433299, 22931549, 21843499
- JAK2: PMID 23094067, 22270622, 21536676, 21536676, 22932892, 22986467
- DDR2: PMID 23131885, 24214100, 21816992, 23770272, 24112955, 24825887
- DAND5: PMID 20363232, 23441133, 24946209, 20515942, 22139554, 23143036
- HBB: PMID 23988537, 20097462, 22989414, 24053379, 20856173, 20332008
- MAP3K1: PMID 22490436, 21300145, 22085843, 21056559, 22033125, 24008236
- MAP1LC3A: PMID 22375792, 22665050, 20431246, 22429763, 22629429, 22791154
- CDC25C: PMID 22552812, 24140606, 20444961, 19937855, 22148415, 19643530
- CST3: PMID 22212518, 18793808, 21542122, 20541301, 20113272, 23683568
- GLI2 (GLI family zinc finger 2): PMID 23210443, 21920952, 22985883, 21424515, 21291287, 22617349
- RUNX2: PMID 23979599, 24239970, 20633688, 20633688, 23757055, 19903460
- NCF1: PMID 23776698, 21253614, 21622269, 21068125, 23147401, 20802176
- NONO: PMID 21782974, 21964257, 24836981, 20713718, 24490132, 24293519
- ATF6: PMID 19722195, 22622864, 21198628, 21762691, 24122013, 24551210
- CBX8: PMID 24297639, 21055460, 23829861, 23292300, 24121479, 20512578
- NFKB1: PMID 20179891, 20056085, 20051373, 20637781, 21699019, 19732754
- ACKR5: PMID 23085347, 23085347, 23761083, 22453841, 23475548, 22522044
- BECN1: PMID 22665050, 22245997, 20571221, 22790389, 21035436, 24008047
- PAX3: PMID 21699455, 24548678, 20336762, 23454527, 23085518, 20507312
- DIANPH: PMID 23508966, 21420063, 22218118, 23810784, 20012373, 20051769
- CXXC1: PMID 23711675, 21775089, 21913320, 21604367, 23077100, 20453393
- CYP2C8 (cytochrome P450 family 2 subfamily C member 8): PMID 20465405, 21980536, 23660503, 23979599, 23568032, 21094198
- ARCN1: PMID 23348146, 24211316, 22094549, 21816992, 22652647, 23454527
- H2AX: PMID 22703531, 22837810, 24655916, 24309147, 21296185, 22925602
- PRRT2: PMID 22326494, 21562285, 24936064, 21865497, 22441984, 23387272
- AURKB: PMID 20061637, 20233320, 24169090, 21881231, 24134840, 20840847
- ABCA1: PMID 21577291, 20524210, 20920557, 24125707, 20649568, 22744860
- CEBPZ: PMID 20359814, 20398749, 24556569, 23088786, 22322845, 21815196
- AIFM1: PMID 24380754, 24304591, 20439934, 21318222, 22148415, 21206973
- HK1 (hexokinase 1): PMID 24556569, 22622864, 20457250, 24122013, 24551210, 22922937
- IL6: PMID 22745145, 20835244, 23351387, 21411055, 21817129, 22046978
- ICAM1: PMID 22093110, 23676335, 23676335, 22453841, 20360623, 21683791
- APRT: PMID 23791750, 23515442, 22253064, 22581648, 23076030, 23110147
- SOD2: PMID 23475579, 20473585, 20708635, 22031168, 21069346, 23623538
- VEGFA: PMID 20408853, 23311211, 21148738, 19496063, 23922721, 23568032
- CYGB: PMID 23660503, 22187484, 23022272, 24716888, 24112049, 23088752
- DECR1: PMID 21111046, 23024271, 22851277, 20012373, 22744860, 21112258
- PNPLA3: PMID 23284930, 22450310, 24096876, 20798331, 21051528, 22253064
- SPARC: PMID 21242791, 22931549, 23517551, 24287800, 22227002, 21145380
- XDH: PMID 22266962, 23660190, 22424351, 23902724, 21470157, 24576857
- TYRP1: PMID 23597449, 23570668, 24434067, 22629429, 22065919, 19935772
- KDR: PMID 24399295, 24399295, 20958190, 22927877, 19929443, 21740309
- TAOK1: PMID 20647010, 20055662, 23206959, 21843581, 23065916, 24892995
- AGT: PMID 21791198, 20045538, 23603059, 22318155, 22781707, 23751520
- CYCS: PMID 20674572, 23072389, 22174691, 21259059, 20979154, 20865757
- IRF6: PMID 23433325, 21829177, 23478644, 21984567, 22180025, 22085531
- CDH2: PMID 23803658, 23156673, 22249522, 22249522, 23475579, 24726524
- FN1 (fibronectin 1): PMID 21630435, 23166540, 20446771, 20073042, 24113073, 23077100
- CCN2: PMID 23932324, 21156189, 24876174, 24550076, 24550076, 24550076
- SLC7A1: PMID 20838280, 21187166, 22374698, 24577230, 23036870, 21916896
- GP6: PMID 22511637, 20683904, 22824115, 20007688, 21051528, 21718498
- F3: PMID 20055662, 21816542, 22223899, 24038178, 22815709, 19758111
- AKR1B1: PMID 23912471, 24064061, 22403609, 22177207, 21796654, 19802001
- CHEK2: PMID 23855452, 23515941, 22808196, 22808196, 20444961, 19643530
- MAPK3: PMID 22366396, 24125707, 21055460, 23710636, 24023297, 23666878
- PGP: PMID 22429222, 22093110, 21325821, 20428844, 24525732, 21924341
- GJA1: PMID 21617875, 20868226, 22467308, 22676250, 24015194, 21235398
- CAV3: PMID 22535572, 20814239, 20814239, 21148404, 21148404, 23257780
- SLC17A5: PMID 20433064, 23194005, 23880443, 22534811, 22428762, 24461528
- PML: PMID 23930007, 22525867, 22403609, 21300145, 22683601, 22964484
- NLRP1 (NLR family pyrin domain containing 1): PMID 21205947, 21311702, 23261493, 21778551, 22308119, 22685948
- COX8C (cytochrome c oxidase subunit 8C): PMID 23828861, 24625983, 21801798, 20117097, 20457250, 24284796
- TNFSF10: PMID 22400995, 21928090, 23187459, 23306790, 21854768, 22666346
- ALB: PMID 23543867, 24074305, 24642019, 20097462, 21354901, 21157004
- ELF3 (E74 like ETS transcription factor 3): PMID 22490436, 23900601, 23921797, 22353688, 22594971, 23038615
- MEOX2: PMID 22441984, 21098090, 20177149, 21884795, 21482679, 22237206
- MTOR: PMID 22672579, 21932416, 22549432, 21113129, 20142804, 21106878
- ATG7 (autophagy related 7): PMID 20543569, 24201812, 24440343, 22927544, 21858089, 20508647
- MCL1: PMID 20451517, 20016144, 21471447, 21170508, 23103613, 22353688
- CYBB: PMID 21506107, 23024271, 21722651, 21135141, 23027866, 23000131
- PCNA: PMID 22940466, 20402549, 20161972, 20093493, 23026584, 23026584
- TXN: PMID 23085515, 22925572, 21968809, 21563917, 22202674, 22202674
- TSC1: PMID 21107914, 23322302, 21040901, 21358671, 23313378, 23824011
- POLD4: PMID 24026034, 19520919, 21563917, 20506541, 20833869, 20920557
- BDNF-AS: PMID 22045254, 22045254, 21854604, 23535373, 23109061, 23109061
- MMP9: PMID 22766540, 22766540, 24105017, 20204677, 20204677, 20446771
- CYP2B6: PMID 19961160, 21913995, 21913995, 22584220, 22187484, 23088752
- HMGB1 (high mobility group box 1): PMID 20959471, 24681787, 23398207, 23552724, 22511847, 21928347
- SLC26A1 (solute carrier family 26 member 1): PMID 20473585, 20473585, 23710636, 20934508, 22925602, 22925602
- GPX1: PMID 20348223, 24577230, 22951071, 21681422, 24496840, 24279415
- MAPK14: PMID 19520919, 19944114, 20117097, 21241688, 23986968, 21345685
- MMP2: PMID 24105017, 23433350, 21126656, 21118526, 21118526, 21775771
- GCLM: PMID 23062287, 21126554, 21871945, 22202674, 23986968, 23584289
- ATM (ATM serine/threonine kinase): PMID 21204616, 21204616, 22763242, 22763242, 20625484, 21600879
- MPO (myeloperoxidase): PMID 19911182, 24193368, 20309660, 22717346, 20974699, 20954832
- PRDX1: PMID 22749995, 22231406, 22231406, 23827013, 23111281, 24743300
- ROCK1 (Rho associated coiled-coil containing protein kinase 1): PMID 19751964, 23570668, 19965809, 19800967, 19800967, 20446771
- XBP1P1: PMID 20214734, 24556569, 23333652, 22445861, 21198628, 21266191
- MAPK8 (mitogen-activated protein kinase 8): PMID 21642840, 21562587, 22749809, 21461234, 21198546, 21391979
- MAP3K5: PMID 20132795, 24386195, 21843499, 24574456, 24574456, 23546866
- CEACAM1: PMID 23711675, 23649480, 21913320, 20200986, 19189384, 23757055
- SOD1: PMID 23307329, 22076161, 21299245, 20176017, 22672579, 20575514
- SERPINB2: PMID 20233320, 21621684, 21621684, 22581648, 21406197, 23984879
- DUOX2: PMID 24224404, 23850346, 22722757, 22554771, 20969478, 24164541
- IL10: PMID 21517930, 22046978, 20613681, 21337541, 22773008, 21424515
- CHUK: PMID 24552822, 24818879, 20215516, 24713665, 24065159, 24493151
- ASPA: PMID 22791154, 23056433, 24440343, 22927544, 21368860, 20508647
- STAT3: PMID 20310085, 24446229, 23375450, 21928090, 23351386, 23351386
- HEBP1: PMID 21524888, 22039262, 21281712, 20887268, 21563917, 23578383
- WDTC1: PMID 25020800, 21600014, 23703906, 21615675, 22248260, 20035277
- PPARG: PMID 22854047, 21775089, 21775089, 24002459, 24794623, 22560326
- TRAPPC9: PMID 21708466, 20606481, 21470631, 22749995, 22174104, 20354834
- BCL2: PMID 21912568, 24910429, 20851175, 23333634, 23299316, 21303669
- APEX1: PMID 24586617, 22019925, 22692827, 24349491, 24349491, 24976129
- IGFBP1: PMID 23104863, 20206441, 22877754, 24686172, 20185348, 21106878
- APP: PMID 24612036, 21954051, 23649480, 22249458, 23827013, 22227002
- HIF1A: PMID 23922721, 20479865, 20637781, 21516132, 22343340, 23246962
- ROS1: PMID 22386657, 19956894, 20304046, 20200411, 22001287, 21799126
- FOXO3: PMID 21993884, 21699455, 24134840, 24134840, 21113129, 22031168
- TP53: PMID 23542691, 24344357, 20399802, 20653470, 24289554, 22200421
- ATP1B1: PMID 20593142, 22696312, 22696312, 24451491, 24082739, 23997093
- RHO (rhodopsin): PMID 24909301, 20489144, 22986110, 21457933, 22786900, 23761083
- HPD: PMID 23085102, 21963500, 22527635, 20334518, 25019065, 21520997
- RAC1: PMID 23578383, 22096246, 23707391, 22232135, 21826213, 23554696
- UBL4A: PMID 23731375, 23731375, 20648652, 20080177, 20420899, 20420899
- CDK1: PMID 21349322, 20402549, 24296129, 20443032, 22683510, 22552812
- AATF: PMID 23971118, 22991071, 22991071, 22778864, 22778864, 20401649
- INS: PMID 22213085, 21829007, 21547497, 23150493, 21115496, 23316315
- XIAP: PMID 21349322, 21947421, 22578287, 23717422, 22079975, 22767021
- SGSM3 (small G protein signaling modulator 3): PMID 22850708, 19944114, 23666878, 23441133, 19968960, 20704760
- PLXNA3: PMID 23697458, 20193479, 21605919, 24521900, 21545991, 24638408
- PTK2B: PMID 23533505, 23719546, 22583868, 24735948, 24180497, 24424051
- POTEF: PMID 23685081, 21984567, 21563467, 21087961, 23175273, 23284002
- PLAT: PMID 21621684, 21173077, 19910455, 23063000, 21406197, 21406197
- KEAP1: PMID 25019514, 24669282, 23339572, 23718696, 24489685, 24563904
- TAS2R62P: PMID 24791272, 21954051, 24902638, 23827013, 22227002, 23536801
- TUBE1: PMID 20727621, 23874548, 20176105, 23078777, 20499891, 21600978
- NUP62: PMID 22875985, 21807966, 24098333, 24440343, 22917563, 22606295
- GRM2: PMID 21173236, 24987341, 22227002, 22137594, 24534112, 23088864
- CDT1: PMID 21595915, 21595915, 23187459, 20582168, 20582168, 20582168
- SCARNA5: PMID 21204616, 22691542, 23796709, 21035436, 22683510, 20358478
- NSG1: PMID 20399802, 21349322, 23124852, 24056969, 22403609, 22922739
- VTRNA1-1: PMID 20179891, 24434067, 24842665, 21343315, 23545271, 24075930
